Organism: Rattus norvegicus
Source: DrugCentral

Targets (6):
- Abcb11 (ATP binding cassette subfamily B member 11): pIC50 4.76; transporter
- Htr1a (5-hydroxytryptamine receptor 1A): pKi 7.28; gpcr
- Htr2a (5-hydroxytryptamine receptor 2A): pKi 8.15; gpcr
- Slc6a2 (solute carrier family 6 member 2): pKi 6.24; transporter
- Slc6a3 (solute carrier family 6 member 3): pKi 5.62; transporter
- Slc6a4 (solute carrier family 6 member 4): pKi 6.86; transporter

Compound: nefazodone
